Organism: Drosophila melanogaster
Source: FlyBase gene groups

Members (3):
- Oct-TyrR (Octopamine-Tyramine receptor)
- TyrR (Tyramine receptor)
- TyrRII (Tyramine receptor II)

Gene group: Tyramine receptors (TYRR)
Identifier: FBgg0000089
Parent terms: subgroup of Amine receptors (AMR)
